# Simpson-Golabi-Behmel syndrome type 1

Organism: Homo sapiens
Source: Alliance of Genome Resources disease annotations
Evidence codes: IAGP association of genotype and phenotype; IEA electronic annotation

A syndrome characterized by pre- and postnatal overgrowth and craniofacial, skeletal, cardiac and renal abnormalities and has material basis in mutation in the gene encoding glypican-3 (GPC3) on chromosome Xq26.

Associated genes (1):
- GPC3 (glypican 3): implicated via orthology, IEA based on Gpc3 (Mmu) | implicated, IAGP

Identifier: DOID:0060248
Synonyms: bulldog syndrome; DGSX; DGSX Golabi-Rosen syndrome; dysplasia gigantism syndrome, X-linked; Golabi-Rosen syndrome; mental retardation-overgrowth syndrome
Parent terms: is a X-linked recessive disease; is a intellectual disability; is a congenital heart disease; is a syndrome; is a Cardiac Arrhythmias; is a Gigantism
